GO term: germ-line stem cell population maintenance
Species: Danio rerio
Database: Gene Ontology annotations
Description: Any process by which an organism or tissue maintains a population of germ-line stem cells.
Identifier: GO:0030718
Parent terms: is a stem cell population maintenance
Child terms with annotated genes: male germ-line stem cell population maintenance (1); female germ-line stem cell population maintenance (1)
Aspect: biological process
Evidence codes: IMP mutant phenotype

Genes annotated directly (2):
- piwil2 (piwi-like RNA-mediated gene silencing 2): involved in, IMP PMID:18833190
- nanos2 (nanos homolog 2): acts upstream of or within, IMP PMID:30759383

Further genes annotated to more specific terms (2):
adad1 nanos3
